Transcription factor: ZNF468 (zinc finger protein 468)
Species: Homo sapiens
Database: ChEA3 tissue library, skin
Content: genes co-expressed with the factor in samples of this tissue

Co-expressed genes (300):
CLDN12, FZD6, TMED2, RNF6, AP1AR, SPOPL, PRRC1, C2orf69, ERN1, SMIM13, BAG5, RAB6A, CLINT1, ZNF677, ARMC1, NDUFA5, TSPAN13, MMD, SCAMP1, PPP1R2, RASA2, RAB1A, LNX2, MAL2, TMEM168,
REST, UFM1, CDC37L1, RASSF6, NDFIP2, RAB14, PPP1R2P5, ZFAND6, CLDND1, CDC50B, ARHGEF35, MIER3, TPD52, GHITM, RIOX2, C5orf15, ATF2, PLEKHF2, CD2AP, PTP4A1, PARG, MAT2B, GRPEL2, KLF5, OTUD1,
CDC42SE2, SELENOT, VPS26A, YTHDC1, KIF21A, SLC22A5, MBOAT2, RASSF9, CMTR2, NUDT4, ZC2HC1A, PEX13, LMBRD1, JAG1, SLC25A30, PCMTD1, PPP4R3A, SIAH1, SAV1, NADK2, TRA2A, RP11-409K20.7, STK24, PAQR3, SLMAP,
RUNDC3B, UBE2B, NAA30, FAM135A, TIFA, IPMK, POLR2M, CMTM6, MYO6, OCLN, ZFAND1, RNF11, SHOC2, RP11-286H14.1, ANKRD46, ZBTB43, ACBD3, PTPN12, CLDN16, AC078899.4, SMIM14, AFTPH, C1QL3, GPBP1L1, PPP1R14C,
GALNT1, CNOT6, FEM1B, XK, PPM1B, COIL, FAM153A, ATP1B1, OARD1, CD9, PREPL, UBE2D1, CMTM2, MAP4K5, CLPX, CCDC152, TRAPPC6B, MTND5P2, IER3IP1, CH507-9B2.9, LRRC1, GCH1, COMMD2, EAF1, ERMP1,
RAB10, CLDN8, CHMP5, VAPA, ZBTB6, PRKAA1, CPEB3, CARNMT1, CTD-2290C23.1, SMNDC1, TTC32, VBP1, CMPK1, RP11-569G9.7, PLEKHA1, FOXN2, SMAP1, PSMD5, GNAI1, ZNF28, RWDD4, TCEA1, RAD51AP2, RAB18, IKZF5,
P2RY1, SNIP1, ZBTB18, TMEM9B, ABI1, SGPP1, PDCD4, SLC33A1, C9orf72, GLB1L3, YIPF6, VPS36, HNRNPH1, MKRN1, PANK1, PRKAB2, ANAPC16, HIPK1, PHYHIPL, RP11-35D5.4, NHLRC2, SCYL2, FAM76B, NPY1R, H3-3B,
YWHAZ, SRGAP2C, CLCN3, CFAP97, RALA, SDE2, ZNF479, HOMER2, NAP1L2, SPAG16, PCNP, CA13, OSBPL8, CISD2, SHTN1, ZNF217, RANP5, FOXQ1, TMOD3, CTD-2287O16.1, TRIT1, PIGA, VPS4B, YTHDF2, ACADL,
FDX1, ADAM10, IBTK, PM20D2, THAP5, RNF149, TFAP2C, TVP23B, IFNLR1, SLC22A3, RAB3IP, HEATR5B, MOB1B, HOOK1, PDP1, LSM14A, NPTN, RAB21, RNF144B, HECA, MEAF6, LEPR, SNX16, TUFT1, KMT2E,
SVIP, MTHFD2L, PEX11B, IL33, KRAS, SLC38A2, TMEM106B, BTC, EIF4E, ZNF273, RLIG1, USP6, PUS7, SLC19A2, RP1-19N1.1, ARHGAP12, LYPLA1, STXBP3, OSBPL11, GIPC2, PPP3CB, C11orf71, RMND5A, HSPBAP1, TAB3,
CAAP1, FAM204A, MAPK6, ID4, AC005251.3, ANKRD42, FBXW7, MYB, C1orf210, REEP3, NAB1, RRN3, TJP1, BLOC1S2, RAB3D, GATM, CPEB4, TNFRSF13C, HYCC2, MBNL2, EFR3A, PPP6C, MYLK4, RAB28, TSGA10,
SEH1L, RASAL2, SREK1IP1, CNTD1, SULT1E1, TMEM167B, RAB11A, TMPRSS11GP, GTF2A1, BCAP29, SLC30A9, IQANK1, CPEB2, FAM153B, SLC49A4, SCOC, SLC35A3, ATF1, EEF1AKMT2, NACA4P, SERINC5, FBXO3, GTF3AP5, CLCN4, SP4
